# NR0B1-19796622

Organism: Mus musculus
Source: Enrichr library ESCAPE
Set type: gene sets from embryonic stem cell studies: binding targets, perturbation responses, interactions and screen hits
Resource: http://www.maayanlab.net/ESCAPE/

Up-regulated or higher (375):
1700027A07Rik, 1700030E10Rik, 1700031C06Rik, 1700097N02Rik, 2300002M23Rik, 2310065F04Rik, 2310068J16Rik, 2610028E06Rik, 2810047J09Rik, 2810403D21Rik, 2810459M11Rik, 2900005J15Rik, 3100002H09Rik, 4833414E09Rik, 4833422M21Rik, 4833447P13Rik, 4930429F24Rik, 4930452G13Rik, 4930578N18Rik, 4933406F09Rik, 4933413J09Rik, 5830411K21RIK, 9130008F23Rik, 9230117E06Rik, 9330162012Rik,
9430091E24Rik, 9430097D07Rik, A530065N20Rik, A830092I05Rik, Aadac, Aadacl2, Aadat, ABP1, Acta1, Adam22, Adam29, Adamts15, Adm2, AI451617, Akr1c18, Alox15, Angpt2, Ano5, Ap3b2, Arhgap6, Arl4c, Ascl2, Atf7ip2, Atp1a4, Atp8b5,
Atxn1, AW822252, Azgp1, B930099G20, BC034902, BC048679, Bcl11a, Bhlha15, Bhlhe40, Btla, C230012O17Rik, C230024C17Rik, C2cd4c, C78205, C81282, Ca10, Ca4, Cacnb2, Calcb, Casq2, Cbln4, Ccdc188, Ccdc194, Ccl17, Cd86,
Cdc14a, Cdh17, Cdh2, Cdx1, Cdx4, Chrna1, Cimap1c, Cimip3, Ckm, Clca4a, Cldn25, Clec12a, Clec4a3, Clvs2, Cnih3, Cnn1, Cntn6, Cops3, Crabp2, Crispld1, Cryaa, Csf3r, Cthrc1, Cttnbp2, Cubn,
Cxcl10, Cyp19a1, Cyp2a5, Cyp3a41b, Cys1, Cysltr1, Cytip, D230046O15Rik, D7Zem2, D830013H23Rik, DBPHT1, Dcn, Disp2, Dleu7, Dlx1as, Dmkn, Dram1, Dsg1a, Dusp10, Dydc2, E030013I19Rik, E130201H02Rik, Efnb1, EG620532, Egln3,
Elovl3, Entpd1, Epas1, Ephx3, Fabp7, Fam162b, Fam184b, Fam209, Fbxw14, Fcmr, Fev, Foxa2, Fras1, Frem2, Fst, Gabra3, Gabrr1, Gal3st4, Gata5, Gbp2, Gbp2b, Gbp3, Gdpd2, Gfra1, Glyat,
Gm10109, Gm11346, Gm12070, GM1358, Gm14015, Gm5118, Gm7932, GM9338, Gml2, Gng8, Gpm6a, Gpm6b, Grid2ip, Grifin, Gsx2, Gt(ROSA)26Sor, Gtf3c1, H2-M10.1, Habp2, Hapln1, Has2, Has3, Hbb-bh1, Hdx, Herc6,
Hip1, Hivep2, Hnmt, Hoxb1, Hoxb5, Hoxc10, Hoxd11, Hoxd9, Hs3st4, Hspb2, Htr5b, Ifi44, Igf1, Igf2bp1, Ighd2-4, Ighv1-80, Igtp, Il18, Insc, Irs3, Itgb8, Jchain, Kcnj11, Kcnj3, Kis2,
Klhl30, Krt16, Krt17, Krt20, Krt9, Krtap4-16, Lama2, Lef1, Letm2, Lexis1, Lfng, Lgals7, Lilrb4a, Lipf, LOC433082, LOC674794, Lpar4, Lratd2, Lrrn4, Lrrc18, Lrrc31, Lrrk2, Lypd1, Magea13, Magea9,
Maml2, Maml3, Map2, Mcoln3, Mettl24, Mir100hg, Mlkl, Mogat2, Mpzl3, Ms4a4b, Ms4a4d, Mug7-ps, Mup4, Myadml2, Naip2, Nes, Nlgn3, Nlrp9b, Nme2, Nrgn, Nrxn1, Nsg2, Nxpe3, Oas1d, Oas1h,
Opcml, Oprl1, Or10d5, Or14c43, Or1n1b, Or2m12, Or5p69, Or5p80, Patj, Pax7, Pcdh18, Pdzk1, Pdzph1, Pglyrp2, Pkmyt1, Plce1, Prlr, Prom1, Prss3, Prss8, Prtg, Prune2, Ptchd1, Ptgir, Ptgs2,
Ptn, Pvalb, Rab19, Rassf9, Raxos1, Reg3b, Rel, Rgs7, Rhox4g, Rnf151, Rnf182, Rtl8c, Rtp4, Rxrg, S100g, Saa2, Samsn1, Samt4, Scg3, Scg5, Sema3c, Sfmbt2, Sp5, Sgca, Sgcg,
Sh2d3c, Sh3rf2, Shank1, Slc17a6, Slc18a1, Slc18b1, Slc5a4a, Slc60a2-ps1, Slco1a5, Slitrk3, Soat1, Sostdc1, Sox11, Sp8, Spaca6, Spats2l, Speer4b, Sphkap, Spo11, Sprn, Srpra, Srsf10, Stac, Stmn4, Strn,
Svopl, Synpo2l, Synpr, Syt9, Tafa4, Tagln, Tbx20, Tcp10c, Tfec, Tgfbr2, Tgtp1, Thbs1, Thsd7a, Tinagl1, Tmem255b, Tmem63c, Tnfsf13b, Tox3, Trim61, Trim67, Trim72, Tspan32, Ttc12, Ttll8, Ube2j1,
Ube2u, Ube4bos1, Ugt2b38, Upk3b, Ush1c, Vax1, Vmn1r-ps103, Vmn1r185, Vrtn, Vwa1, Vwa3a, Wfdc1, Wfdc18, Wfikkn2, Wnt3, Wnt5b, Wnt8a, Wt1, Wwtr1, Xkr4, Xlr5c, Zeb2, Zfp608, Zfp973, Zp2

Down-regulated or lower (545):
0610039H22Rik, 1110008E08Rik, 1500015L24Rik, 1700003E24Rik, 1700016D18Rik, 1700016J18Rik, 1700018B24Rik, 1700028I16Rik, 1700031M16Rik, 1700041G16Rik, 1700042O10Rik, 1700048B10Rik, 1700057H21Rik, 1700060C20Rik, 1700109H08Rik, 1810059C17Rik, 2210409E12Rik, 2310008N11Rik, 2310030A07Rik, 2310031A07Rik, 2310079G19Rik, 2700054A10Rik, 2810049E08Rik, 4731417B20Rik, 4732490B19Rik,
4921516A02Rik, 4921521D15Rik, 4930405N21Rik, 4930455B14Rik, 4930506C21Rik, 4930515G16Rik, 4930568B11Rik, 4931406H21Rik, 4933405E24Rik, 4933408N05Rik, 4933414I15Rik, 5330413P13Rik, 5430401F13Rik, 5730414N17Rik, 5730419F03Rik, 6430548M08Rik, 9130024F11Rik, 9330209N08Rik, 9430021M05Rik, 9430041J12Rik, 9430065F17Rik, A130015J22Rik, A2m, A330035P11Rik, A330048O09Rik,
A630091E08Rik, A730054J21Rik, A730094L24Rik, A730098A19Rik, A930015D03Rik, Abcb11, Ablim2, Acoxl, Actl10, Acvrl1, Adam25, Adgrd1, Adgre5, Adrb1, Afmid, AI317395, Akap14, Akr1cl, Aldh1a3, Aldoart2, Amy1, Ankrd22, Ano1, Apba1, Apbb1ip,
Aqp3, Aqp9, Arl4aos, Arl4d, Arl6ip6, Armc2, Armc3, Asz1, Atp2b3, Atp6v0a4, Atp7b, AU018829, AV226208, AY761184, B130006D01Rik, B230362B09Rik, B3galnt2, B3gnt3, B430119L08Rik, B930001P03Rik, B930082K07Rik, Banf2, BC006965, BC035947, BC106175,
Btf3-ps5, Btnl1, C030014I23Rik, C1qtnf2, C230040D14, C230053D17Rik, C630004L07Rik, C730014E05Rik, C78692, Cacng6, Cadps, Calcoco2, Cbln2, Ccdc13, Ccdc179, Ccdc180, Ccdc33, Ccer1, Ccl19, Ccl7, Ccr7, Cd163, Cd207, Cd209f, Cd27,
Cd37, Cd3g, Cd83, Cd8b1, Cdk5r2, Ceacam18, Cfap100, Cfap206, Cfap65, Cfap91, Chchd10, Cidea, Cldn20, Cnksr2, Cobl, Cps1, Cpvl, Creb3l3, Crtac1, Crygb, Crygn, Cspg5, Cst7, Ct45a, Ctsm,
Cux2, Cyp11a1, Cyp26b1, Cyp2d13, Cyp2w1, D130076A03Rik, D15Ertd509e, D430041D05Rik, D730045A05Rik, Daam2, Dbpht2, Defb19, Defb36, Disc1, Dlg2, Dnah17, Dnah2, Dnajb8, Dnajc6, Dpp4, Duox2, DUSP13, EG328082, EG619965, EG633089,
EG639418, EG640081, Egfl8, Eif1a, Eif1ad15, Elf4, Entpd2, Ephb1, Erg, Erv3, Esm1, Esp1, Esr1, Extl1, Eya2, Fabp4, Fam170b, Fam221b, Fam241a, Fam24b, Fam81a, Fbxl21, Fbxo44, Fgf20, Figla,
Flacc1, Flrt1, Fn3k, Fndc7, Foxa1, Frmd4a, Fsd2, Fstl5, Fxyd1, G6pc1, Gabarapl2, Gata3un, Gcm2, Gdnf, Gfod1, Gja3, Gjb1, Gm12866, Gm13344, GM1467, Gm16478, GM257, GM398, Gm5142, Gm525,
Gm5301, Gm5475, Gm5619, Gm5821, Gm5919, Gm5989, GM6250, Gm6480, GM6617, Gm6754, Gm7244, GM799, Gm807, Gm867, Gm9837, Gpr137c, Gpx2-ps1, Grb14, Gria3, Grip2, Grm5, Gsdma2, Gsdmc, H2bc22, Hamp2,
Hc, Hepacam, Hesx1, Hfe, Hk1os, Hmx2, Hoxa11os, Hoxc11, Hoxc12, Hoxc4, Hoxc9, Hpx, Hrtfm1, Huwe1, Hydin, Igh-V3660, Igkc, Igkv3-9, Igkv4-57, Iglv1, Ihh, Il31, Inha, Inhbb, Ins2,
Insyn1, Islr2, Itpka, Itpr3os, Jam2, Kazn, Kcnf1, Kcnk4, Kcnmb2, Kcns3, Kdr, Khdc3, Kifc1, Kit, Klk12, Klk1b1, Klk1b24, Klk1b26, Klk1b5, Klk1b7-ps, Klk1b8, Kpna7, Krt79, Lctl, Ldb2,
Lgr6, Lim2, LOC270362, LOC380994, LOC432488, LOC434335, LOC546296, LOC552880, LOC634088, LOC639968, LOC665678, Lrriq4, Lsamp, Ly6g6d, Ly6g6e, Ly6g6f, Ly6h, Manba, Gckr, Mapre3, Med28, Meltf, Meox2, Mfrp, Mgp,
Mib2, Mlc1, Mob3c, Mptx1, Mreg, Mroh4, Mybl2, Mybpc1, Myef2, Myh8, Mylpf, Mymx, Myo3a, Myom2, Myot, Myoz3, Mypn, Nfix, Nkx6-3, Nmnat3, Notch4, Npl, Nr0b1, Nr1i3, Nr2e3,
Nr2f1os, Nr3c2, Ntm, Ntrk3, Nxf2, Odad4, Onecut1, Oprk1, Or10d1, Or10h28, Or11h6, Or13a19, Or13d1, Or1e17, Or2l13b, Or3a10, Or4d11, Or4d6, Or4p8, Or52e2, Or5m5, Or5p60, Or6a2, Or6b3, Or6c215,
Or8b40, Or8c8, Or8g34, Or9a2, Otx2, Palmd, Pantr1, Papss2, Pard3, Pbp2, Pcdh15, Pcdh8, Pcdhb5, Pde8a, Penk, Piwil1, Pla2g3, Pla2g4c, Pla2g4e, Plaat5, Plagl1, Pmfbp1, Potefam3e, Ppp2r2b, Ppp3r2,
Pramel39-ps, Pramel4, Pramel7, Prap1, Prkcq, Rax, Prph2, Prrt3, Prss1, Prss29, Prss39, Ptger2, Ptgs1, Pyroxd2, Pyy, Rab30, Rap1gapos, Rarb, Rasd1, Rasgrp4, Rcan2, Rdh8, Reg1, Rnf212, RP23-331L12.8,
Rpl11, Rpsa, Rtf1, Rtn4rl2, Runx1t1, Runx3, Rusc2, S100a5, Samd11, Scgb1c1, Scn5a, Sec16b, Sema7a, Spic, Sfmbt1, Skint11, Slc14a2, Slc15a1, Slc1a1, Slc22a16, Slc22a30, Slc34a2, Slc45a3, Slc52a3, Slc66a2,
Slc6a5, Slc6a7, Smarcd3, Smim45, Sntg2, Snx32, Sox21, Spink7, Spmip4, Sprr4, Spz1, Srek1, Ssxb1, Ssxb3, St6galnac4, St8sia1, Stfa1, Stfa2, Stk4, Ston1, Stpg3, Stxbp5l, Sult1b1, Svet1, Sycp3,
Tafa3, Tas2r116, Tatdn2, Tbc1d21, Tbx3, Tcf21, Tcim, Tcl1b4, Tcp10a, Tcp11, Tdpoz3, Terb1, Tex12, Tg, Tgm6, Thbd, Thrb, Tifa, Tmc3, Tmem191, Tmem231, Tmtc2, Tnp2, Trarg1, Trav7d-6,
Trim3, Trim36, Trim43a, Trim43b, Trim50, Trim52, Trim55, Trim68, Trpc1, Trpt1, Trpv5, Tsga8, Tslrn1, Ttll6, Tulp1, Uba2, Ube2dnl1, Ube2q2l, Ulk1, Usf2, Usp15, Usp9y, Vmn1r192, Vmn1r201, Vmn1r212,
Vmn1r239-ps, Vmn2r30, Vwa3b, Wfdc9, Wscd2, Zbtb44, Zc3h12a, Zfhx2, Zfp109, Zfp42, Zfp422-ps, Zfp518a, Zfp520-ps, Zfp560, Zfp583, Zfp738, Zfp951, Zfp998, Zmat1, Zyg11a

Study: PMID:19796622
